Organism: Homo sapiens
Source: Harmonizome dataset CTD Gene-Chemical Interactions
Set type: chemical
Association: gene-chemical associations by manual literature curation
Measurement: association by literature curation

Genes (41):
ACHE, BAX, BCHE, BCL2, CALCA, CASP3, CASP9, CAT, CD80, CXCL1, CXCL2, FMO3, GAST, HRH2, ICAM1, IFNG, IL10, IL12A, IL12B, IL18, IL1A, IL1B, IL6, MAPK1, MAPK3,
MMP9, MPO, NGF, NOS2, PARP1, PRL, REN, SERPINE1, SLC22A1, SLC22A2, SLC22A3, SLC22A6, SLC22A7, SLC22A8, TAC1, TNF

Gene list: Ranitidine
A member of the class of furans used to treat peptic ulcer disease (PUD) and gastroesophageal reflux disease. (Chemical Entities of Biological Interest Ontology, CHEBI_8776)
Link: http://ctdbase.org/detail.go?type=chem&acc=D011899
